Gene list: mechanically-gated ion channel activity (GO:0008381)
Species: Danio rerio
Database: FishEnrichr library GO Molecular Function 2018
Set type: genes annotated to a Gene Ontology molecular function

Genes (15):
fam155a, nalf2, piezo1, si:dkey-11f4, si:dkey-15b23, tmc1, tmc2a, tmc2b, tmc4, tmc5, tmc6b, tmc8, trpa1a, trpa1b, trpn1
